Transcription factor: HOXA3 (homeobox A3)
Species: Homo sapiens
Database: ChEA3 tissue library, fibroblast
Content: genes co-expressed with the factor in samples of this tissue

Co-expressed genes (300):
RFXAP, RP11-172F4.2, HMGB1P20, ZNF602P, RP11-330M2.4, RP11-90H3.2, RP11-124L9.2, FOXP3, LILRA4, CHTOP, RP11-700P18.2, RP11-425L10.1, RP11-552F3.12, TMEM156, GPATCH4, RPS19P3, AC104306.1, PROM2, CLCN2, FBXO40, ROS1, CKS1BP3, GSTM5, SNX31, ZNF44,
CIAO3, RP11-65E22.2, WBP11P1, TMEM236, UBOX5, RHOXF2, HMGB1P5, RPL5P22, TTF2, SUSD1, RAB13, IFT22, PPIAP29, CTB-47B11.1, RPL7P11, RPL5P29, GPS2, BAIAP3, EEF1DP5, HSFY1, ITK, TCEAL6, HMGN2P46, ENPP3, HSP90AB2P,
PTMA, CTC-559E9.6, RP11-643G16.4, MORN3, RP11-2I17.1, PHOX2A, TMT1A, RPL5P5, TBC1D3I, MYL6B, LRTM2, SLC24A5, CASP14, GABPB2, ZNF589, CTD-2554C21.2, DFFB, SPATA31C1, RPP21, CENPW, TMEM53, RP4-800G7.2, SEPTIN7P2, EMC3-AS1, TRIM69,
PI4KAP2, SETDB2, DDT, WDR13, SEC61A2, ATF4P3, DBI, RPS4XP5, CCR6, FAM86JP, SKINT1L, NUDT9, ZMYND10, STAG3L2, RPL21P135, PSMC5, MTND4P35, PDCD7, LY75, RPS27A, AKR1D1, RPL23P2, TMEM40, TOGARAM2, MED30,
G2E3, RAET1E, HMGB1P11, ASB16, SMIM12, NFATC3, RP11-444E17.6, TMC2, COX5A, ZNF649, ISY1, CYP4F11, UBAP1L, RAB4B, APOC4-APOC2, SPRYD4, PSMA6P2, LSM7, RAD51C, ITGB1BP1, AACS, DYNC2I1, AP4S1, YBX1P1, VDAC1P4,
ATP5MJ, HPRT1, RP4-725G10.3, DLX3, MMD, PI4KAP1, DNAH17, RP5-905H7.4, CLXN, DNM1P30, RP11-529A4.16, VN1R65P, H2ACP1, IGKV3OR2-5, AL360294.1, CTD-3093B17.2, ZMAT2, RP11-321E2.12, MTND4LP26, LRATD1, AC133104.2, IGLV3-2, ANAPC1P1, RP11-213N20.1, AC016700.4,
GNG5P5, SIGLEC26P, CTA-21C21.1, RPL18AP17, IGKV2D-38, RP11-656A10.1, CYP4A43P, RP11-448N11.3, RP11-73B8.3, IGLJ7, TSPY14P, KRTAP22-1, CTD-3073N11.5, OR5BQ1P, SNRPFP3, RP5-1051D14.2, DNAJC19P2, CDY2B, IGKV2D-10, RP11-373F14.2, RP11-373F14.1, RP11-17E15.1, RP11-536P16.3, RP11-432M8.20, AB019438.66,
IGHVIII-67-4, OR2AS2P, RP11-284H12.1, AC007967.2, KRTAP20-4, TSPY23P, CTB-83J4.3, IGHVII-40-1, IGKV7-3, SNX3P1Y, AC005042.1, AC006499.9, AC007322.5, AC008622.1, AC008641.1, AC008746.10, AC010154.2, AC010518.3, AC011380.1, AC012363.1, AC015818.6, AC016734.1, AC017019.1, AC018902.1, AC022210.1,
AC026449.1, AC055866.1, AC063956.1, AC063956.2, AC069499.1, AC073130.2, AC087499.8, AC098784.1, AC104581.1, AC105009.1, AL135842.1, AL138751.1, AL158839.1, AL162426.1, AL356135.1, AP001888.1, CH17-184J24.3, CH17-184J24.4, CH17-184J24.5, CH17-212P11.6, CH17-220P3.1, CH17-220P3.2, CH17-220P3.3, CR759815.1, CR847794.1,
CT476828.1, CT476828.10, CT476828.12, CT476828.13, CT476828.14, CT476828.15, CT476828.16, CT476828.17, CT476828.18, CT476828.19, CT476828.2, CT476828.23, CT476828.24, CT476828.25, CT476828.3, CT476828.4, CT476828.6, CT476828.7, CT476828.8, CT476828.9, CTD-2057D4.2, CTD-3216D2.4, CYP3A137P, DASS-397D15.4, DASS-397D15.5,
DEFA1B, DUX4L12, FAM197Y1P, GS1-388B5.8, GU182339.6, GU182343.5, GU182352.6, GU182354.3, GU182354.5, GU182358.3, HCG19P, HLA-N, IGHD1-1, IGHD1-14, IGHD1-20, IGHD1-26, IGHD1-7, IGHD1OR15-1A, IGHD1OR15-1B, IGHD2-15, IGHD2-2, IGHD2-21, IGHD2-8, IGHD3-10, IGHD3-16,
IGHD3-22, IGHD3-3, IGHD3-9, IGHD3OR15-3A, IGHD3OR15-3B, IGHD4-11, IGHD4-17, IGHD4-23, IGHD4-4, IGHD4OR15-4A, IGHD4OR15-4B, IGHD5-12, IGHD5-18, IGHD5-24, IGHD5-5, IGHD5OR15-5A, IGHD5OR15-5B, IGHD6-13, IGHD6-19, IGHD6-25, IGHD6-6, IGHD7-27, IGHJ1, IGHJ1P, IGHJ2
